Organism: Mus musculus
Source: Gene Ontology annotations
Aspect: biological process
Evidence codes: IGI genetic interaction

Genes annotated directly (2):
- Hmgn2 (high mobility group nucleosomal binding domain 2): acts upstream of or within, IGI with Hmgn1 PMID:11133167
- Hmgn1 (high mobility group nucleosomal binding domain 1): acts upstream of or within, IGI with Hmgn2 PMID:11133167

Further genes annotated to more specific terms (12):
Ascl1 Nodal Hes1 Fgf9 Msx1 Serpine2 Nr2e1 Gdpd5 Rbpj Pax6 Hes3 Sox5

GO term: regulation of development, heterochronic
Any process that modulates the consistent predetermined time point at which an integrated living unit or organism progresses from an initial condition to a later condition and the rate at which this time point is reached.
Identifier: GO:0040034
Synonyms: heterochronic regulation of development; temporal regulation of development
Parent terms: is a regulation of developmental process
Child terms with annotated genes: regulation of timing of cell differentiation (12)
